Set: PMC10142227-12967 2023 4126 MOESM4 ESM.xlsx-Log 2 Up-gene Id
Species: Homo sapiens
Database: Enrichr library Rummagene signatures
Study: PMC10142227
Set type: gene sets mined from supplementary tables of open-access papers
Resource: https://rummagene.com/

Labelled up (201):
ABCC2, ABCC3, ACAP1, ADM2, AGR2, AJUBA, AKNA, AMPD3, ANGPTL4, ANKRD1, AOX1, ARAP2, ARC, ARHGAP26, ASNS, ATP1A2, ATP8B2, BCAR3, BEST1, BIRC3, BOLA2, BOLA2B, CACNA1A, CCBE1, CCDC110,
CDK5RAP3, CDKN2A, CDKN2B, CEBPG, CHAC1, CLDN1, CLGN, CMKLR2, CNN1, COL11A2, CPLANE2, CREB5, CRYBG1, CSTA, CXCL1, CXCL2, CXCL3, CYB5A, CYP2R1, DDIT3, DENND2D, DHRS2, DMGDH, DNAH3, DUSP5,
DUSP6, ECM1, ECM2, EEF2KMT, EGFL8, EID3, EMP1, ENC1, EPGN, EPS8, EREG, ERN1, ERRFI1, ETV4, ETV5, F3, FAM167A, FAM24A, FAM24B, FAM86B1, FAM86B2, FCGBP, FCMR, FGF21, FLRT1,
FOXD1, FST, FUT1, GADD45A, GDF15, GDPD1, GPR3, GRK4, H2BC13, HHAT, HKDC1, HMGA2, HRK, HTRA3, IER3, IFIT2, IGSF23, IL11, IL18, IL1A, IL20, IL24, IL6, IL7R, INHBE,
INPP5D, ISG15, ITGAL, ITGB4, JAG1, KBTBD8, KIAA1549L, KIF21B, KLHDC7B, KLHL3, KLHL31, KRT33A, LARP6, LETM2, LIF, LIPG, LMO4, MAFF, MAL2, MASP1, MFAP3L, MFSD2A, MLXIPL, NECAB2, NECTIN4,
NIBAN1, NLRP1, NPAS2, NTN4, NTSR1, NUDT4, NUPR1, OSBPL6, PAG1, PCDH1, PCK2, PGF, PHLDA1, PIP5K1B, PIP5KL1, PKD1, PLAC1, PLK3, PNPLA1, PRAG1, PRSS22, PSCA, PSPH, RAB7B, RAPGEF3,
RBP4, RBPJL, RHEBL1, RIGI, RNF144B, RSPO3, RUMY1, RUMY2, RUMY3, RUMY4, RUNX2, SCN4A, SDR16C5, SERPINE1, SERPINE2, SERPINI1, SESN2, SHC4, SLC12A8, SLC22A15, SLC22A23, SLC25A27, SLC35A1, SLC48A1, SLC7A11,
SLCO2A1, SPRED3, SPRY4, SRPX2, STC2, SVOPL, TINAGL1, TMEM151A, TMEM154, TMEM45B, TMOD2, TNC, TNFRSF9, TPBG, TRIB3, TSPAN8, TTC9, ULBP1, ULBP2, ULBP3, UNC13A, UNC5B, VEGFA, VGF, ZNF585A,
ZNF585B
